Organism: Bos taurus
Source: Gene Ontology annotations
Aspect: biological process
Evidence codes: IEA electronic annotation; ISS sequence or structural similarity

Genes annotated directly (4):
- CRH (corticotropin releasing hormone): involved in, ISS
- CRHR1 (corticotropin releasing hormone receptor 1): involved in, IEA
- UCN2 (urocortin 2): involved in, IEA
- UCN3 (urocortin 3): involved in, IEA

GO term: general adaptation syndrome
General adaptation syndrome is the set of changes in various organ systems of the body, especially the pituitary-endocrine system, in response to a wide range of strong external stimuli, both physiological and psychological. It is described as having three stages: alarm reaction, where the body detects the external stimulus; adaptation, where the body engages defensive countermeasures against the stressor; and exhaustion, where the body begins to run out of defenses.
Identifier: GO:0051866
Synonyms: general adaptation syndrome, physiological process; general adaptation syndrome, physiological response; physiological process during general adaptation syndrome; physiological response during general adaptation syndrome
Parent terms: is a multicellular organismal response to stress
